Set: intrinsic apoptotic signaling pathway in response to DNA damage (GO:0008630)
Species: Caenorhabditis elegans
Database: WormEnrichr library Coexpression Predicted GO Biological Process 2018
Set type: genes predicted for the term from their co-expression with genes already linked to it

Genes (115):
- aap-1 (SH2 domain-containing protein)
- air-1 (Aurora kinase)
- aka-1 (FYVE-type domain-containing protein)
- apc-1 (Anaphase-promoting complex subunit 1)
- aptf-3 (Transcription factor AP-2 C-terminal domain-containing protein)
- ari-1.4 (Ariadne domain-containing protein;RBR-type E3 ubiquitin transferase)
- bath-42 (BTB and MATH domain-containing protein 42)
- C17G10.1 (uS12 prolyl 3-hydroxylase)
- cas-2 (C-CAP/cofactor C-like domain-containing protein)
- cdc-25.1 (M-phase inducer phosphatase cdc-25.1)
- cdc-7 (non-specific serine/threonine protein kinase)
- cdk-1 (Cyclin-dependent kinase 1)
- cep-1 (Transcription factor cep-1)
- cfp-1 (CXXC-type zinc finger protein 1)
- cku-70 (Ku domain-containing protein)
- coh-3 (Rad21/Rec8-like protein C-terminal eukaryotic domain-containing protein)
- cpb-3 (Cytoplasmic polyadenylation element-binding protein 3)
- cpna-3 (VWFA domain-containing protein)
- cyb-2.1 (G2/mitotic-specific cyclin-B)
- cyb-2.2 (Cyclin N-terminal domain-containing protein)
- czw-1 (Centromere/kinetochore protein zw10 homolog)
- drh-3 (Helicase ATP-binding domain-containing protein)
- drp-1 (Dynamin-1-like protein drp-1)
- dscc-1 (Sister chromatid cohesion protein DCC1)
- dvc-1 (DNA-dependent metalloprotease dvc-1)
- edc-3 (DFDF domain-containing protein)
- ego-1 (RNA-directed RNA polymerase)
- eif-2A (Eukaryotic translation initiation factor 2A)
- eri-1 (3'-5' exonuclease eri-1)
- erl-1 (Erlin)
- exo-1 (Exonuclease 1)
- F52B5.2 (Protein kinase domain-containing protein)
- F56D2.2 (RBR-type E3 ubiquitin transferase)
- fem-3 (Sex-determination protein fem-3)
- fsn-1 (F-box/SPRY domain-containing protein 1)
- gld-3 (Defective in germ line development protein 3)
- glp-1 (glp-1/Notch intracellular domain)
- gon-14 (HAT C-terminal dimerization domain-containing protein)
- gon-4 (GON-4-like protein)
- got-2.1 (Aspartate aminotransferase)
- him-17 (High Incidence of Males (increased X chromosome loss))
- him-3 (HORMA domain-containing protein)
- hira-1 (Protein HIRA;Protein HIRA-like C-terminal domain-containing protein)
- hop-1 (Presenilin hop-1)
- hpr-17 (uncharacterized protein)
- hsr-9 (Protein hsr-9)
- htp-3 (HORMA domain-containing protein)
- ifet-1 (Translational repressor ifet-1)
- ima-1 (Importin subunit alpha-1)
- ima-2 (Importin subunit alpha-2)
- inx-14 (Innexin-14)
- isw-1 (Chromatin-remodeling complex ATPase chain isw-1)
- K12D12.5 (RNase H domain-containing protein)
- lex-1 (Tat-binding homolog 7)
- mans-4 (alpha-1,2-Mannosidase)
- marc-3 (E3 ubiquitin-protein ligase marc-3)
- meg-1 (Protein meg-1)
- meg-4 (J domain-containing protein)
- mex-5 (Zinc finger protein mex-5)
- mex-6 (Zinc finger protein mex-6)
- mre-11 (Double-strand break repair protein mre-11)
- msh-2 (DNA mismatch repair proteins mutS family domain-containing protein)
- mut-7 (Exonuclease mut-7)
- nasp-2 (Tetratricopeptide SHNi-TPR domain-containing protein)
- nish-1 (PX domain-containing protein)
- npp-10 (Nuclear pore complex protein Nup98)
- npp-15 (Nuclear pore complex protein 15)
- npp-22 (Nucleoporin ndc-1)
- nse-4 (Non-structural maintenance of chromosomes element 4)
- ntl-2.2 (NOT2/NOT3/NOT5 C-terminal domain-containing protein)
- oma-2 (CCCH-type zinc finger protein oma-2)
- orc-1 (Origin recognition complex subunit 1)
- orc-5 (Origin recognition complex subunit 5 C-terminal domain-containing protein)
- pash-1 (DRBM domain-containing protein)
- pgap-1 (GPI inositol-deacylase)
- pgs-1 (CDP-diacylglycerol--glycerol-3-phosphate 3-phosphatidyltransferase)
- plk-1 (Serine/threonine-protein kinase plk-1)
- pold-1 (DNA polymerase delta catalytic subunit)
- polq-1 (DNA polymerase theta)
- pos-1 (RNA-binding protein pos-1)
- puf-5 (Pumilio domain-containing protein 5)
- puf-6 (Pumilio domain-containing protein 6)
- rad-50 (DNA repair protein rad-50;Zinc-hook domain-containing protein)
- rad-51 (DNA repair protein RAD51 homolog)
- rars-2 (putative arginine--tRNA ligase, mitochondrial)
- rcor-1 (REST corepressor rcor-1)
- rde-3 (PAP-associated domain-containing protein)
- rga-3 (Rho-GAP domain-containing protein)
- rod-1 (Kinetochore-associated protein rod-1)
- rpn-5 (PCI domain-containing protein)
- rpt-1 (26S proteasome regulatory subunit 7)
- rtel-1 (Regulator of telomere elongation helicase 1 homolog)
- slx-1 (Structure-specific endonuclease subunit SLX1 homolog)
- snpc-1.2 (SNAPc (Small Nuclear RNA Activating Complex) homolog)
- spd-2 (Spindle-defective protein 2)
- spd-5 (Spindle-defective protein 5)
- spn-4 (RRM domain-containing protein)
- sun-1 (Sun domain-containing protein 1)
- T12C9.7 (CYCLIN domain-containing protein;Cyclin-like domain-containing protein)
- T16G12.6 (Exportin-T)
- tbc-2 (PH domain-containing protein)
- tbg-1 (Tubulin gamma chain)
- tbp-1 (TATA-box-binding protein)
- tftc-3 (TPR_REGION domain-containing protein)
- tim-1 (Protein timeless homolog)
- ufd-3 (PUL domain-containing protein;Ubiquitin fusion degradation protein 3 homolog)
- usip-1 (U6 snRNA-specific terminal uridylyltransferase)
- usp-46 (Ubiquitin carboxyl-terminal hydrolase 46)
- vps-39 (CNH domain-containing protein;Vacuolar protein sorting-associated protein 39 homolog)
- wee-1.3 (Membrane-associated tyrosine- and threonine-specific cdc2-inhibitory kinase wee-1.3)
- zif-1 (Zinc finger-interacting factor 1)
- zipt-7.1 (Zinc transporter zipt-7.1)
- ZK973.1 (S1 motif domain-containing protein)
- ztf-8 (C2H2-type domain-containing protein)
- zyg-11 (Early embryogenesis protein zyg-11)
